GO term: snRNA transcription by RNA polymerase III
Species: Danio rerio
Database: Gene Ontology annotations
Description: The synthesis of small nuclear RNA (snRNA) from a DNA template by RNA Polymerase III (Pol III), originating at a Pol III promoter.
Identifier: GO:0042796
Synonyms: snRNA transcription from Pol III promoter; snRNA transcription from RNA polymerase III promoter
Parent terms: is a transcription by RNA polymerase III; is a snRNA transcription
Aspect: biological process
Evidence codes: IBA biological aspect of ancestor

Genes annotated directly (3):
- ice2 (interactor of little elongation complex ELL subunit 2): involved in, IBA
- polr3b (polymerase (RNA) III (DNA directed) polypeptide B): involved in, IBA
- snapc4 (small nuclear RNA activating complex, polypeptide 4): involved in, IBA
